Organism: Mus musculus
Source: Gene Ontology annotations
Aspect: biological process
Evidence codes: IEA electronic annotation; IMP mutant phenotype; ISO sequence orthology; ISS sequence or structural similarity

Genes annotated directly (4):
- Anxa1 (annexin A1): involved in, ISS; IEA; ISO
- Il17ra (interleukin 17 receptor A): involved in, IMP PMID:20554964
- Ccl3 (C-C motif chemokine ligand 3): involved in, ISS
- Il17rc (interleukin 17 receptor C): involved in, IMP PMID:20554964

Further genes annotated to more specific terms (76):
- Pf4 (platelet factor 4)
- Trem3 (triggering receptor expressed on myeloid cells 3)
- Edn2 (endothelin 2)
- Ccl27a (C-C motif chemokine ligand 27A)
- Cxcl5 (C-X-C motif chemokine ligand 5)
- Ccl8 (C-C motif chemokine ligand 8)
- Itga1 (integrin alpha 1)
- Dpep1 (dipeptidase 1)
- Ifng (interferon gamma)
- Prkca (protein kinase C, alpha)
- Pikfyve (phosphoinositide kinase, FYVE type zinc finger containing)
- Ccl21a (C-C motif chemokine ligand 21 (serine))
- Cxcl9 (C-X-C motif chemokine ligand 9)
- Tgfb2 (transforming growth factor, beta 2)
- Cxcl2 (C-X-C motif chemokine ligand 2)
- Cxcl13 (C-X-C motif chemokine ligand 13)
- Ccl19 (C-C motif chemokine ligand 19)
- Csf3r (colony stimulating factor 3 receptor)
- Ccl21b (C-C motif chemokine ligand 21B (leucine))
- Ccl7 (C-C motif chemokine ligand 7)
- Ccl21c
- Il17b (interleukin 17B)
- Pik3ca (phosphatidylinositol-4,5-bisphosphate 3-kinase catalytic subunit alpha)
- C5ar1 (complement component 5a receptor 1)
- Ccr3 (C-C motif chemokine receptor 3)
- Vav1 (vav guanine nucleotide exchange factor 1)
- Edn3 (endothelin 3)
- Cxcr2 (C-X-C motif chemokine receptor 2)
- Ccl26 (C-C motif chemokine ligand 26)
- Ccl12 (C-C motif chemokine ligand 12)
- Cxcl3 (C-X-C motif chemokine ligand 3)
- Cx3cl1 (C-X3-C motif chemokine ligand 1)
- Ccl28 (C-C motif chemokine ligand 28)
- S100a8 (S100 calcium binding protein A8 (calgranulin A))
- Vav3 (vav guanine nucleotide exchange factor 3)
- Ccl11 (C-C motif chemokine ligand 11)
- Fcer1g (Fc receptor, IgE, high affinity I, gamma polypeptide)
- Ppib (peptidylprolyl isomerase B)
- Ccl22 (C-C motif chemokine ligand 22)
- Itgb2l (integrin beta 2-like)
- Itgam (integrin alpha M)
- Cxcl1 (C-X-C motif chemokine ligand 1)
- Cxcl10 (C-X-C motif chemokine ligand 10)
- Ccl24 (C-C motif chemokine ligand 24)
- Pde4b (phosphodiesterase 4B, cAMP specific)
- Trem1 (triggering receptor expressed on myeloid cells 1)
- Ccl25 (C-C motif chemokine ligand 25)
- Spp1 (secreted phosphoprotein 1)
- Itga9 (integrin alpha 9)
- Cklf (chemokine-like factor)
- Prex1 (phosphatidylinositol-3,4,5-trisphosphate-dependent Rac exchange factor 1)
- Syk (spleen tyrosine kinase)
- Gm5849 (predicted gene 5849)
- Cxcr1 (C-X-C motif chemokine receptor 1)
- Cxcl17 (C-X-C motif chemokine ligand 17)
- Ccl5 (C-C motif chemokine ligand 5)
- Fcgr3 (Fc receptor, IgG, low affinity III)
- Srp54a (signal recognition particle 54A)
- Gbf1 (golgi-specific brefeldin A-resistance factor 1)
- Gpr35 (G protein-coupled receptor 35)
- Ppia (peptidylprolyl isomerase A)
- Ccl4 (C-C motif chemokine ligand 4)
- Itgb2 (integrin beta 2)
- Cxadr (coxsackie virus and adenovirus receptor)
- Ccl1 (C-C motif chemokine ligand 1)
- Cxcl15 (C-X-C motif chemokine ligand 15)
- Pde4d (phosphodiesterase 4D, cAMP specific)
- S100a9 (S100 calcium binding protein A9 (calgranulin B))
- Jaml (junction adhesion molecule like)
- Lgals3 (lectin, galactose binding, soluble 3)
- Ccl2 (C-C motif chemokine ligand 2)
- Scg2 (secretogranin II)
- Il1b (interleukin 1 beta)
- Slc37a4 (solute carrier family 37 (glucose-6-phosphate transporter), member 4)
- Vegfa (vascular endothelial growth factor A)
- Bsg (basigin)

GO term: granulocyte chemotaxis
The movement of a granulocyte in response to an external stimulus.
Identifier: GO:0071621
Parent terms: is a leukocyte chemotaxis; is a granulocyte migration
Child terms with annotated genes: basophil chemotaxis (1); neutrophil chemotaxis (59); eosinophil chemotaxis (21)
